# pituitary hormone deficiency, combined, 1

Organism: Homo sapiens
Source: GenCC gene-disease validity submissions

Genes (1):
- POU1F1 (POU class 1 homeobox 1): definitive (semidominant, Ambry Genetics); moderate (autosomal dominant, Ambry Genetics); strong (autosomal recessive, Labcorp Genetics (formerly Invitae)) PMID:121378 PMID:251292; strong (autosomal dominant, Labcorp Genetics (formerly Invitae)) PMID:1509262 PMID:7833912; 3 more

Identifier: MONDO:0024464
